# Portal Hypertension

Organism: Homo sapiens
Source: Harmonizome dataset DisGeNET Gene-Disease Associations
Set type: disease
Association: gene-disease associations curated from genetic association studies
Measurement: genetic association by data aggregation from genome-wide association and other genetic association studies

Genes (166):
ACE, ACE2, ACVRL1, ADIPOQ, ADRB3, AFP, AGT, AGTR1, ALB, ALMS1, ALOX5, ANGPT1, ANGPT2, ANKRD11, ANO1, ARHGAP31, ARHGEF1, ARRB2, ATIC, AVP, BCS1L, BDKRB2, BOC, BTNL2, CA9,
CALR, CC2D2A, CCN2, CHI3L1, CLDN1, CPEB1, CPEB4, CST3, CTNNB1, CX3CL1, CX3CR1, CXCL1, DBH, DCDC2, DDAH1, DDC, DDI2, DECR1, DGUOK, DLL4, DOCK6, DUSP1, EDN1, EDNRA, EDNRB,
ENG, EOGT, F5, FARSB, FBL, GBE1, GDF2, GLIS3, GPBAR1, GPR35, GPT, GRK2, HFE, HLA-DRB1, HMOX1, HSP90AA1, HSPA4, IFNA1, IFNA13, IL12A, IL12RB1, IL17A, IL18, IL1B, IL6,
IMPACT, INPP5E, IRF5, ISYNA1, ITCH, JAK2, KCNN3, KDR, KLF2, KLK3, LCN2, LGALS3, LGALS9, MAS1, MAT2B, MEOX2, MMEL1, MPL, MST1, MTOR, NAAA, NANOS1, NANOS3, NAT2, NEUROG3,
NGFR, NOS1, NOS2, NOS3, NOTCH1, NR1D1, NR1H4, PCDH20, PCNA, PDE5A, PDGFRB, PGF, PIGM, PIK3R1, PKHD1, PNPLA3, POU2AF1, PPARA, PPARG, PRL, PTEN, PTGS1, PTGS2, RARRES2, RBP4,
RBPJ, REN, RETN, RHOA, RPGRIP1L, SERPINA1, SERPINF1, SH2B2, SHPK, SLC30A10, SMAD4, SMIM1, SP110, SPIB, SPP1, SST, STN1, TCF4, TET2, TGFB1, TH, TIMP1, TIMP2, TJP2, TLX2,
TM7SF2, TMEM67, TNF, TNFRSF12A, TNFSF15, TNPO3, TXNRD3, UTS2, UTS2B, UTS2R, VASH1, VEGFA, VWF, XDH, XPR1, ZNF469

Link: https://www.disgenet.org/browser/0/1/0/C0020541
